Organism: Rattus norvegicus
Source: Reactome, Enrichment Map gene sets
Note: members projected from human orthologs

Genes (8):
- Apoa1 (apolipoprotein A1)
- Apob (apolipoprotein B)
- Apoe (apolipoprotein E)
- Calr (calreticulin)
- Hsp90b1 (heat shock protein 90 beta family member 1)
- Marco (macrophage receptor with collagenous structure)
- Msr1 (macrophage scavenger receptor 1)
- Scgb3a2 (secretoglobin, family 3A, member 2)

Pathway: Scavenging by Class A Receptors
Identifier: 10186177
